Relations of Homo sapiens HNRNPA1P70 in curated interaction databases, through Pathway Commons

HNRNPA1P70 interacts with HNRNPA1 (BioGRID) [PMID 17643375].